Set: T98G
Species: Homo sapiens
Database: Enrichr library ARCHS4 Cell-lines
Set type: genes most highly and specifically expressed in a cell line or tissue across uniformly processed public RNA-seq samples
Resource: http://amp.pharm.mssm.edu/archs4

Genes (2393):
CYBRD1 SHISAL1 FTH1P20 TNNT1 LRRC17 TRIM4 EPN1 TBC1D2 NFAM1 FIBIN SLC7A4 ADRA1D DNAI7 CPNE1 ELAVL2 ZNF702P GEMIN8P4 PLOD1 IFNA1 MN1 RPL23AP76 EPHA4 KLHL38 CD96 MTCO1P4
RAET1G IRX1 CEP19 PRODH2 SRR MT1P1 CENPVL1 CXCL12 MSN HOXD12 TIMP2 MICOS10-NBL1 TCEAL2 MTX1LP UGT1A9 FAM110B KRT32 DUX4L26 GMCL1P2 ROM1 SLC1A1 ZDHHC22 SAMD14 ZNF703 OR7E29P
UFSP1 SLC4A7 ODAD3 HCN4 JPH2 PYGB EBF4 CDH12P2 DUSP15 CCN4 VPREB3 EGFR SP9 LHX8 CXCR5 FOXL2 CD44 SLCO3A1 EYA4 TRIM47 ZCCHC18 SPCS2P4 GMPSP1 CLEC2B SRRM3
HUNK ALG1L6P ARL4C EN1 SPATA31E1 HIPK2 GARIN1A PCDHB14 MAPK11 BCAR1P2 HOXD4 HLX ASPHD1 GJC2 ADORA1 CHPF FAM43B NTRK2 TMEM132B CIART FTH1P5 EPHB2 MADCAM1 HSD17B14 CDC20P1
ANXA2P2 SLC16A2 FOXD1 SMIM17 RAB34 EFEMP2 ADGRA2 ANXA2R LAMP2 DHX40P1 COPS8 MGP COX5BP7 TICAM2 NDST1 FLRT1 RTP4 PTN FABP5P3 CERK RPLP0P1 RIN1 ADAMTS2 RBFOX2 CES1P2
GBP1 LHX2 EPHX1 OR6L2P FITM2 PDZD4 SLC67A1-AS EPSTI1 SPAAR GPAA1 PSMB9 WFDC10B ARHGAP42 TNFRSF1A NDUFA3P1 BET1 WFDC13 PXK PLOD2 IDO1 FCN2 SMTNL1 FBN1 TK1 ISLR
PANO1 PCDHB3 IKBKGP1 RBPMS2 WASH4P SOX18 DPYSL2 IRF8 GCNT1P4 TMEM38A C1QL4 INSYN2A FAIM2 STC1 ADORA2B HSD11B1 HLA-C GLIPR1 RBPJL RIMBP3B PSME2P2 FGF14 RPL23AP60 PMS2P10 ACTN1
TPM1 CA7 CYP4F24P LGALS9C FAM131B PHB1P13 NID1 ADRA1B KRIT1 VAV3 UBQLNL NEIL3 EFNA2 P2RX6P EMP3 RBM22P3 GPR146 WASHC2FP HLA-DRB1 MRPS17P9 G0S2 LRRC3C AHR SEPTIN14P2 MAFIP
ETS1 GJA5 KIF4B OLR1 CCDC140 COL13A1 PCDH18 RGS2 RRP7A UBE2QL1 EHD2 CLCA2 NUDT10 SLC6A16 ANTXR1 PCSK2 DTX1 TUBB3 DNAJB4 ANXA6 CD163L1 PI15 UNC93B3 TOLLIP DOCK10
ATP7A BMERB1 FOXRED2 PLA2G1B PRICKLE2 FAM78B CSPG4P5 IGKV1OR-2 SEC14L2 LKAAEAR1 MPRIPP1 GPC1 FTH1P23 MMP13 RTP2 YBX2P1 MDGA1 GLDN IL15RA RFPL3 IL31RA LIMK1 NYAP2 HTR3C COTL1
LMF2 ANXA2P1 CTRB2 MCOLN2 RPL37AP8 SPATA32 XYLT1 TSNAXIP1 LRRC72 MT1P3 NUMBL ENTR1P2 IRF1 CPT1C NUDT11 PSG3 SLPI ZNF366 NECTIN3 FAM86HP MMP19 AVPR2 CDK2AP1 SUPT20HL2 GOLGA6B
USP22 RPL23AP81 OR7E102P RAMP2 ITPRID2 ARSLP1 SLC45A1 AKR1C1 CMKLR1 PFKL CABP5 IGFBP4 FHL2 TG WNT5B TSKU ENPP2 GFRA2 SERPINB6 IGFBP6 CCN3 CCDC192 SRP68P3 HMGB3P6 COX6B1P5
OLFML3 TCF4 BIRC3 CICP3 CSF1 MUSK METTL24 KCNC1 FAM86B2 SPATA31F1 CAMK2N2 ARL13A ITGBL1 FKBP9 VN1R107P UBE2Q2P6 DKK3 RASA4DP ABCG4 GJC1 MAP1LC3A GPR39 PCDHB11 CHRM4 RNF112
GLP2R HOXD9 MICU3 ST3GAL1 BICC1 A4GNT DNAJC22 FTLP2 SH3RF3 F2RL2 SRP68P2 TMEM171 PYCARD RGS9BP BCLAF1P1 CYTL1 MROH2B NLRC5 RTL5 ARF4P2 SRMS PLA2G5 CBR3 GYPC FOXM1
NTF3 DENND2B CNTNAP3 CHST4 GFRA1 FSCN1 IFITM3 SPOCK1 PABPC1L2A POM121L1P RPL21P67 DNAH5 PDIA3 ATP5PBP5 GXYLT2 MPPED2 PREX2 TP73 ST13P4 TIMP4 SYNPO ITGAX NKX3-2 KYNU DNM1P31
HOXD13 TPM2 OLFM1 ZNF69 BMP2 CDC42EP5 SRI TCEA1P1 LRRC37A13P DDX60 PHOSPHO1 SRSF9P1 FGG GPX3 VAMP5 TIPE3 NIM1K MSC COLEC12 EN2 SHISA3 NRM DOK5 MT1F MAGED4
OFD1P6Y MYL12BP1 NT5C1A CTNNA1P1 MAB21L1 GBA1 ELL2P1 RND3 CMTM5 CTSLP1 C2CD4C IL12A ARHGAP11A HSD3BP5 RBM17P3 SNAI2 PLOD3 PTX4 FOXG1 TPBGL HOXD8 KCTD4 PDE5A LIMCH1 ARMCX1
RTL3 TCAF1P1 GLI3 P3H3 APOL2 CTTNBP2 CSF1R HOMER3 HLA-DMA ZMIZ1 MYZAP AKR1B10 FGF18 EPDR1 HECW1 VIM SEMA5A RPL4P6 PADI1 ITGAM GJD3 PPP2R2B COL16A1 TBXAS1 PAMR1
HMGB1P3 HNRNPA3 KCNMA1 SH3BP1 S1PR3 KRT8P12 PPIAP3 RNF175 PDZPH1P HLA-A AKNAD1 TRBV12-4 PITX1 DUXAP4 GNG11 PCDHB8 RPL35AP4 CLMP ENPP7P10 SLC31A1P1 RPLP1P6 MROH2A BUB1B-PAK6 KLRF1 TNFSF12
HOXD10 TRBV7-2 TSPAN32 KRT83 ISCA2P1 HMGB1P4 WNT5A DSE ZNF804A ZCCHC24 KRTAP16-1 DACT1 RASSF4 PLA2G12AP1 PCDHGA9 TRERF1 PRELID1P1 SHROOM2 ARHGAP29 TMSB15A KHSRPP1 ALG1L9P TMEM130 SEPTIN4 AKR1B1
NXPE3 LGI3 LOX TP53TG5 DGKG SFRP2 APOL1 KCTD17 FTH1P8 APBA2 HJURP SRXN1 TSPAN4 MEIS3 SORCS2 IL7 EIF1AY DAP3P2 TRIM46 IL2RB EEPD1 CDH6 PCBP4 CFAP184 TMEM221
DCBLD2 MT1M ELSPBP1 CP TRGV7 PCDHB16 ZNFX1 TPI1P2 SIGLEC1 CAV1 C1QTNF1 EIF4A2P2 PLEKHA4 KCNE4 CACNA1G ATOH8 BECN2 ANGPTL2 LPAR1 COL5A3 CREB3L1 OVCA2 SVEP1 AIM2 RAB30
CACHD1 NLRP3 BGN NID2 HMGB1P31 HERC2P10 DSTN OR2S1P CCDC87 RIPK4 GBX2 SEMA3A PPP1R18 RPL18AP7 ALG1L5P SLC16A11 LRRC15 SPOCD1 GPR161 CMTM8 CD109 AK6P1 GSPT2 OR6F1 ZDHHC20P1
ANXA5 CYRIA KCNF1 RHEBP1 SLC38A12 PLAAT4 HNRNPA1P33 TMSB15B LBP LURAP1L IGSF9B DGKD JADE2 ABHD16B BCO1 HLA-DRB4 DIPK1A ANKRD24 TMEM244 G6PD CYP4F11 TRIM60P14 EPB41L1 UNC5C EIF4A1P2
SOX1 ZMAT4 HAPLN4 SPANXD PSMD10P3 SLC4A3 ANKIB1 GLYATL2 ITGB1P1 RASD2 NKAIN1 RGL1 PYROXD2 MEMO1P1 CYP27C1 PRR16 EML1 HLA-DRA GRM8 RNF145 COL18A1 FAM197Y8 SMPD1 OR7A17 MGAT1
CYP19A1 FTLP3 CDC42EP3 TCN2 PLEKHO2 CEMIP RFPL1 CKAP4 ADGRE1 PYCR3 GAS2L1 VDAC1P3 SYNC DUSP4 NFASC PRSS33 ELANE PGAM1P2 VIT C1DP1 RANBP3L IFITM10 FTH1 HLA-DMB CDH22
CST1 CLU PRNP HLA-DRB5 FUNDC2P4 SEC24D ZNF334 ASPH THBS4 NMNAT2 UBA52P5 PDGFRB MASP1 SLIT2 RPL35P2 PAX3 TSHZ3 FSD1 SOST TTYH3 COL8A1 TWIST1 EVX2 C7 RARRES1
PLEKHN1 CORO7-PAM16 BATF2 CES1P1 EPS8 PRLH ZNF439 MXRA5 MYO18A PCDHB6 HERC2P7 PCDHA2 CYP2S1 PTGER4 MDK SNCAIP SLC9A3 FOXS1 FZD8 PCDHB17P CABYRP1 CCL18 SNX21 ADM PSPHP1
FBXL16 CABP4 PCDHB18P PNMA2 SIRPG MVP KRT34 PTGES3P1 ZAR1L MGLL LRRFIP1 RDH8 TMEM198 PFN3 GCLC AIFM1P1 TMSB10 A3GALT2 SLC35C1 FOXF1 PDZD2 FZD2 PCDHGC3 PALLD PLAC9
SMIM45 MYADML2 CDK15 LRFN3 PSORS1C1 KANK2 DGCR5 ASIP DUSP10 MYLK TLR4 IRF7 TMX3 EFCAB9 CYP39A1 DUX4L32 IRS1 NKX1-2 NDRG1 DRGX P2RX6 ENHO ZMYND15 UBE2Q2P16 RPL21P3
ACY3 PLAU BCL3 TANC1 CCL15-CCL14 HFE OR7L1P PEDS1-UBE2V1 HMGN1P3 MGAT5B KRT8P40 CHRM2 RAB9B HCFC1R1 BCAR3 ITGB8 UBQLN4P1 TDO2 LARP6 UNC5A PCDHGC5 MARK3P1 ANXA8L1 LIMS3 PTGER2
TGFBI CCDC102B PLPPR2 TSSK5P SGCE COL1A2 MYOF PPP1R11P2 IFT70A XBP1P1 CADM3 SNTB1 CAVIN3 MYO1C AMIGO3 FAM20C SLC15A3 SPINT4 DNAI3 SYTL2 PSD2 KCNE5 ABCA4 TRHDE TUBBP2
BEND6 CAVIN1 MMP24OS SNAI1 UQCRFS1P1 SNX18 NOX1 MMP16 UBE2Q2P11 KCNA2 TLR3 ERLEC1P1 RUNX2 FAM27B LRRN2 WWTR1 MUCL1 TMEM63C TRADD SEPTIN5 KIF26B SHOX2 CNN3 BAMBI TSLP
YPEL5P1 LDOC1 VAT1L ARSJ HOXC13 EEF1E1P1 COPZ2 MYLK2 CASP4 CCR1 TRPC4 INSYN2B LIMA1 PRKCA BPIFA2 NNMT NRG2 DUX4L19 B3GALT5 RTN4 ENPP7P4 FFAR3 ZIK1 AGAP2 MYBPH
AHNAK NFE2L2 CTXN1 LYPD6B SUMO2P17 DCLK2 ADAMTS15 TNS3 APOL3 FBXO39 SEPTIN3 LHFPL1 SPANXA2 USB1 USP41P ZBTB4 FOXL2NB KCNG1 GATA4 PBX2P1 HLA-DPB1 GJA1 RAB43P1 HPS3 GCLM
GLI1 BHLHE22 ASS1P12 EYA1 CBX3P4 ABCD1P5 DPPA5P4 FLRT2 RHOBTB3 MMP12 IRX2 OR7E7P TNS2 COLEC10 SPARC CRYBB1 ARL4D NAMPTP1 CXADRP2 PCOTH TMEM37 BRWD1P2 CRTAP CLEC3B ARAP3
RTN4RL2 FAM167B HAPLN1 KIRREL2 H3-4 PSG4 TMEM256-PLSCR3 GNAO1 LYPD6 DIRC3 KRT81 UCN2 GSR CNIH2 RPL12P47 TBPL2 SGIP1 CCDC70 GNAI2 NTM TMEM255A SAMD9L ARSA LMNA DPYSL4
BOC TMEM158 KRT71 PLXND1 DAZ4 FAM89B PHETA2 GRK6P1 B4GALNT1 ROPN1L CLIP4 ARNT2 HS6ST1P1 IFNA20P RCN1 CXXC5 RFTN1 DPYSL3 AANAT ACOT12 ELFN2 HNRNPA3P5 FLNC ANTXRL LRP3
CNTNAP3P2 ZNF385D ADGRB2 TRBV8-2 SCO2 MMP1 TNC KDM5D HSPB1P1 ACTBL2 BRWD1P3 HOXD3 NIFKP9 HMGA1P8 CNRIP1 TSPAN5 TOX2 ZIC4 RRBP1 HMGN1P36 HHIPL2 GPR55 MARVELD1 DND1P1 NHS
MTCO1P39 ABLIM3 TREX1 SOCS3 AKAP6 KRT86 HMGB1P1 IL1RAPL1 ARHGAP31 SCHIP1 TRBV12-3 TMEM184B ROPN1 GRM1 PRSS46P AGAP7P MAGEB6 SLITRK6 AKR1C3 FER1L4 IGFL1P1 SYNDIG1 CDC25B HMX1 PDGFRA
ZNF679 UPF3AP2 RAB43 ATP5MC1P4 SOWAHD SLC35E1P1 STEAP3 ECM1 FIBCD1 ISM1 OLIG2 STK32B USP9Y STAB2 EIF4EBP2P2 BMP7 SHROOM1 S100A8 CORO2B TMEM179 TCEA2 DBF4P1 TENM3 UBE2FP1 ZNF402P
STEAP2 PRSS35 BDNF KCNH7 SDC3 SLC2A12 NKX2-1 RPL31P47 PSCA ERGIC3 RIN2 CDH15 GABARAPL3 TRAM2 RBM22P5 CACNA1C VSIG8 PCDHB2 DEFB1 SLC7A11 ANGPTL6 CEACAMP10 LHX1 GLT8D2 ARSF
SCN4B RPS4Y1 SMIM10 PDE6G ATP6V1B1 POPDC1 FBLIM1 TPST1 DYNLT3P2 ANKRD33B DDX55P1 HCG4P11 KRT33B SV2A KIF7 CACNG6 ZNF847P PLEKHF1 CCNJL SYS1-DBNDD2 PRR34 RAB41 ATP10D CEP295NL IP6K3
AFAP1L2 UQCRFS1P3 RPS2P55 LYST TPM3P6 ABHD12 MLN SUSD2 HSPE1P27 PTGR1 PCDHGC4 MAGED4B B3GNTL1P1 PARP10 S1PR1 GABRA2 COL6A1 RNFT1P3 EIF4A1P10 SAMD9 FBLN1 PRR7 CCL8 FOXD4L6 APOBEC3D
VAX2 SYT11 MAL TGFB2 HGF UBTD1 BBOX1 NXPH4 CRMP1 DLGAP4 DNER APP PLIN3 AK5 FMO4 KIAA1549L TBX3 KCNH1 AXL ITGA8 BNIP3P16 IFIH1 HMGN2P15 PCDHB7 HPCA
IRAG1 SEMA3C NDUFAF4P3 BHLHA9 ARSL SCARF2 NXPH2 BCAR1 SHISA4 GINS4 RPS9P1 SCARA3 RDH10 CDH13 GLIS3 TRIM34 SNED1 IDH2 ZNF423 EHD3 TRAPPC1 KLHL4 RPS26P21 LYPD1 DDR2
POFUT1 CD27 TAPBPL MMP3 KRT18P59 ROBO3 HMCN1 CD82 SCAND1 CBX6 GALNS C1S KPNA7 PRKD1 DNAAF19 TFAP2A UGT1A10 PARVA DLX1 NKX2-8 HRCT1 LDB2 JPH4 COL4A2 SLC35E4
MMP14 ADAM19 LRRC37A14P SLC22A17 P3H1 SLC24A3 PCDHB15 DDX11L9 TLX2 NEXN STARD6 TFPI2 CGB7 IFITM4P PFN2 SECTM1 APOBEC3G FMN1 SPDYE17 SPAG8 GPRC5C TMEM52B TRPA1 SMOX AFAP1L1
SETBP1 S100A3 MSRA DCAF13P1 TGFBR3L PKM TMED10P1 IL26 CLDND2 WBP1LP2 LOXL2 CFL1P8 RAB36 VCAM1 NIBAN1 BDKRB2 ZIC1 CHODL UST TP53 LRIG3 MBOAT7 KCNIP3 SFRP4 STEAP1
SLC9A9 CPA5 MYO5BP2 SH2B2 THBS1 MYLK4 BIN1 CSGALNACT1 TBX5 RARG NKX2-2 SNAP25 CATSPER1 A2M BNIP3P17 GGTLC4P RAD23BP3 YWHAB CAPSL IFNGR1 RBMXP4 EEF1DP8 PRRX1 NUP210P3 STMN3
PCOLCE ABCC1 LAMC1 ITGA3 DUX4L18 ADAMTS7P3 TBC1D16 ARHGAP23 CASP1 PLSCR4 AKT1S1 CMTM3 EYA2 NOL3 FEZF2 TLE4 CBLN2 METTL15P1 CACNG4 FBXL9P PCDHB10 ASAP1 CCL3L3 TGIF2LX HIBADH
RPL35P6 HNRNPA3P1 RAB1C PCNPP1 GPR173 CA12 PCDHGA3 PRR5L CD300C MAMLD1 FBXL7 HAS1 MAMSTR NQO1 CNN2P9 RAB7B ADCY1 SERPINE2 MTCO3P17 GABRR3 SH2D5 IFNWP19 APOC4 CYP26B1 KCTD12
MYL11 CRYBB2 LGALS3BP IFT70B PCDHGB7 FMO2 GCOM1 SPSB4 TMEM270 CCDC197 NR2F1 BZW1P1 AUTS2 CRELD2 IGLV1-51 PLEC IGFBP5 THSD1 CYP7B1 CHST8 GFPT2 GPR156 HLA-B DHFRP1 NREP
SQSTM1 FOXC2 GIMAP2 SARM1 BFSP1 SAMHD1 DTX3L UGT1A5 C1R COX20P2 PPDPF RRAS NR3C1 STAT1 ETV2 ULBP3 TSPAN17 UBASH3B LRRC74BNL HUS1B CTSA PCDHB12 TBC1D10A FAM216B MARCHF4
PARP3 C4B DPYD AMOT CHI3L2 HSD3B1 ANLN SLC14A1 MAP1LC3B2 MAP1B IFFO1 TEX36 ADAMTS7P1 MAGED1 KRTAP1-5 COL3A1 GEM TERF1P1 SUPT16HP1 FAM234A CMKLR2 SEC61A1 NTNG2 DUX4L37 CLSTN2
RHBDL3 PTGFR PLGLB2 FBXW10B HDLBP CHMP6 COL22A1 HOXA13 TARM1 PCDHB9 NKX6-1 SEZ6L2 PDCD1LG2 FZD1 AP2M1 OPRL1 TUBA4A F8A3 TPM4 TNFRSF19 MEST TRIOBP ASB5 ACVRL1 HK3
ARHGEF17 ADRB1 IMP3P2 CXCL13 DND1 L1CAM DPT ZNF736P9Y FOXO3B PLP1 PMS2P5 CCT7P2 GBP2 CDK2AP2P1 BTN3A3 METRN GBE1 ENG ACTG1P24 HDGFP1 CPA2 NAP1L3 TECTA GPR153 UBE2HP1
HTR7 CCDC42 NRGN OTOS ZNF132 CHID1 ALG1L10P FAM201B GPS2P1 RPL34P22 SAA1 ATE1OSP CNOT6LP1 POSTN ARHGAP42P2 EFS RPSAP29 BMS1P11 GNAT2 RAB3IL1 APOL6 THY1 CYP2T3P FBLN7 SPSB1
TUBB IGFBP7 SIPA1L2 FAM197Y6 RAB42 SELPLG BACE2 PANX2 LOXL3 NXN PGLYRP1 FRMD6 SCG5 MOV10L1 CYP4X1 ADAM12 CAP2 PCDHGB1 ZNRF2P1 NTF4 CHCHD2P6 PTPRN EVI2B TBX15 SCGB1A1
HMOX1 NUTM2E KRTAP9-12P HOXD11 NECAB2 ALPK2 MATN4 CUL4B GNA12 C11orf16 PRDM16 KIF3B CIBAR1P1 NCAPH2 SOCS1 CAMK2N1 MAPRE1 ZNF488 JCAD SLC34A1 TRIM62 CYP1B1 LIPK MTCL3 VEGFC
CYS1 TMSB4XP8 TXLNGY ZNF602P WFDC10A IFI35 CPA4 RTN4RL1 PPARGC1A PML DDI1 NPAS3 JOSD2 DEPTOR PPP1R2P1 PLXNC1 ADAMTS7 TCTA IFNWP2 TMCO4 OLFML2A SLC25A22 FAM187A RAB27A GPR15
F8 MIMS3P PADI3 KREMEN1 YWHAZP3 TACR1 BCL9L COL5A2 F8A1 CFAP61 NRP1 PPM1M MOB3A MRPS6 EVI2A ENKUR ZFY GNA11 ACSM4 RAC2 GLIS1 FKBP1A PROCR APCDD1L MRPL45P1
PCDHGB3 GABRB3 CA15P1 BST2 SNRPCP9 MYH9 POM121L7P SFRP1 SOBP ZNF608 CSMD2 ATP1A3 CD151 OR4C6 GLTPD2 ZC3H11B CCDC33 MMP27 GALNT18 NAGS RPL29P19 SRGN MILR1 CPNE2 ZFP36L1
VN1R84P CSNK2A3 SMPX TRGV6 TALDO1 COX6CP2 PRTFDC1 MTND5P15 TRIM16 PLK2 ST8SIA2 PRB2 PLPP1 CARD6 PGAM4 ZNF807P MARCHF11 RIMBP3 PSG5 PSMB8 FGF2 NT5C1B CFL1 C1orf94 ZNF532
SHCBP1L CD1D OR2S2 PRAF2 TNFAIP6 HOXC8 GPR62 ANGPT1 UPK2 SPATA12 SLC2A10 PODNL1 CYCSP19 CYGB SCUBE1 CCL24 CPNE5 GHSR SNN ABCC8 GPR162 ZBTB7C BTF3P14 CMAHP ADAMTS7P4
APMAP SIRPD TRPC3 INHBB EMID1 ZNF287 MX2 TEKT1 CCNG2P1 TMEM121 IFIT3 CAP1P2 FPR1 NR2E1 ODF1 TNFRSF11B IFI6 DUX4L17 FMO6P GANAB POM121L9P ITGAD NLGN4Y ODAD2P1 NANOS3
RPSAP15 ERAP2 PYGO1 TIAM1 PFN1 SRPX2 ITGA2 ARL14EPL MLLT1 FLI1 PSG1 SCG2 FTL SMO LDHAP3 GGTLC1 ZYX POM121B GRK5 C6 EXOC3L1 APLN FCRL6 DRAM1 CDH4
NDP HCN2 SERTAD4 CPXCR1 SYN2 KRTAP1-1 KLHDC7A HNRNPFP1 TMEM240 DUX4L50 IL21 GNG10 KIRREL1 HLA-DPA1 RASSF2 HEPHL1 SDK1 FOSL2 ZNF285BP ITGA11 SLC2A4RG RGS7 AKR1C7P TMA16P2 AHRR
STAC BNC2 RSU1P1 CTXN3 PAX2 GPR19 PLPP2 CDKN2B NMBR ABCC3 ARHGAP36 POU5F1P6 ITGB3 GAL3ST2 SMARCE1P5 GGT5 HCG4P7 TTPAL CNN2 BRI3 CNPY4 GPR176 HPCAL1 FRG2 GDF5
DLX5 GOLGA2P3Y TMEM51 PDGFC TRBV12-5 INKA1 RGS20 PALM2AKAP2 HLA-W EDIL3 PTPRM NAP1L4P2 TOP1P1 HSFX1 AMPH ATP10A FLOT1 SUSD5 GAS1 BASP1 PMM1 KLF17P2 CLIP2 TSSK1A GAPDHP22
OAS2 FCMR FLNA GLI2 TNRC18P3 DUX4L46 FSIP1 ARHGAP20 RGPD4 RBM24 TOX INO80B-WBP1 HR DRAP1 CCDC89 EPAS1 DDX43P3 CASTOR1 NEK10 LRATD1 CKS1BP7 ADAM21 SIX1 P3H2 PLCB4
APOBEC3F LEF1 SMIM3 PLPP4 AFF3 EIF1P5 MAP7D1 GP1BB RSPO1 PLEKHA6 SNCB CYP4Z1 FOSL1 SPANXA1 ANKRD20A18P GOLGA8UP P2RX7 APLP1 RAB40AL GSC SLAMF8 PDE10A KCTD14 C1QL1 MAFB
CLIP3 EBF1 DEFB109D ABHD8 PEG10 RPL23AP92 ETNK2 BHLHE41 ROS1 CDH11 MTCL2 HEG1 FAP UNC93B6 HTR2B GDF1 MYBL1 DKK2 SMIM21 KRT4 SIRPA SLC47A2 HIPK4 COX20P1 NFIC
ELL2 SLC2A6 CALD1 COL5A1 CETN4P ZSCAN31 ADAMTS9 SYDE1 IL10RB HLA-DRB3 IL20RB CFTR ANKFN1 PID1 PLEKHS1 MATN2 GGTLC2 MSX2 IQGAP2 RPL23AP80 PXDN GSDMD MAVS PDZRN3 EFCC1
ISG15 CTSF PNLIP FAM86FP HSD17B1P1 ARL14 ASS1P10 NRN1 IFNE TMEM59L GRIN2A FMO3 SH3BGRL3 FAM218A GALNT9 GM2A BSCL2 ILK RSL24D1P3 OR6K1P GTF2A1L CHTF8P1 CCDC85B EGLN3 PTH1R
GUCY1A1 CDR1 XKR6 GRAMD4P2 TUBA1B CIITA IL22RA1 PRDM8 SPANXN1 SH3TC2 ENAM BLID RPL39P36 MLPH LGALS9B TTC3P1 TRANK1 COL12A1 PDE1C CMBL SNAPC2 LMAN2L CCR7 ALX4 RGS17
TRBV13 ASPHD2 HMGN1P11 TMEM54 C1QTNF6 TNFSF12-TNFSF13 NRG1 CDIPTOSP ADAT3 UGT1A8 TAGLN2 CALB2 RPL26P30 LY96 ZNF415 COL8A2 HOXC5 GBP3 PCDHB4 MAP3K6 HIVEP3 CELSR3 LDHA ANXA4 MTND5P18
ATP6V1G3 HOXC4 PPP1R2P6 TEX14BP TP53I11 MLC1 TRBV7-3 HMX2 KIRREL3 HSPB1P2 FBXO32 CD99L2 ARHGAP28 TRIM5 GRIP2 GPAT3 VASN MYOM2 UBE2CP2 RTN4R ZNF730 OLFML2B ACOT7 DKK1 AOAH
PIMREG FKBP1C MTCO1P12 BAG3 ADH1C TXNDC15 IFI16 CCL26 HM13 CRISPLD2 TCAF2P1 NGF KRT18P15 TRIM16L SDHCP1 KRT8P30 CCL2 H3P16 SFTPC HIF1A TIMP3 UGT3A2 LY6E PLXNB3 HCAR2
DBN1 DNAJC19P9 DLL1 ZP2 PDE4DIPP1 MLLT11 HSFY1 CKLF-CMTM1 GTSE1 ATL1 ADAMTS12 PERM1 RIN3 REP15 SBSN GLIPR2 TMEM200C ARHGAP1 AKR1C8 PTX3 HYCC1 LDHAP4 SACK1D PGBD4P3 TNNC2
PGBD5 GALR3 SOX12 NBL1 PSG7 RAB31 ANKRD30BP1 UBE2E3 DAAM2 GPR75-ASB3 GPRC5B TXNRD1 AKR1C2 HTRA3 CRH C1QTNF2 H2BW2 MC5R CTSO NRSN2 CCDC102A FN1 POGLUT3 ZNF469 S100A6
LAMB4 KIAA0930 RASL11A RPL38P4 SLC22A4 PHF21B FSTL1 ALDH3A1 TMSB4X TGFB1 SNRPCP13 ACTB SALL1 LBX2 PCDHB19P IL7R ZFHX4 LTK MCHR2 NFIX TUBA1A ZFP28 CARD16 PHLDA2 TENM2
ACVR1 CCDC184 OSGIN1 CYP4F23P CHST15 RARB ARHGAP24 KRTAP2-3 IGKV1OR2-108 APOBEC3B PLXNA4 MIPEPP3 POPDC3 PITX2 COL4A1 H2AC10P IGFBP3 PDIA3P2 BCAR1P1 CAMK1G IL34 VMO1 PYY SPEF1 TCEAL3
OSR1 DNAJC19P5 CAPN5 LAPTM5 CTSD RNF24 DNPEP EIF1AXP1 SLC16A3 UTY PSMD4P1 SLC47A1P1 BMP5 SRP9P1 KIF20A DCBLD1 CRTAM MMP2 CNP RPL23AP29 GRIK4 POLR2L FBXW10 RPL7P35 TXNDC2
PPIAP32 CLDN5 SERPINH1 SPANXC MFGE8 PMP22 TWIST2 TCF7 USP32P3 CACNA1E SH3PXD2B FAM182B F2R GUCY2EP SULF2 STK10 LRCOL1 NACAD S1PR5 CUEDC1 PTPRN2 FTH1P7 RPS12P31 DUX4L51 ZNF365
ZNF521 CAPZA3 CEND1 OR7E163P SLC1A7 PIANP PELI2 SCT PARP4P1 XKRX CEBPD CTF1 CHST7 TRIB2 LAMB1 DDO UBA52P6 NTN5 CLIC4 SPDYE12 RGS4 NOS2P2 TSPAN2 MTATP6P29 PCDHGB2
PLGLA TUSC1 CTDNEP1 ZKSCAN7 EXT1 RPRML SLC16A4 BMS1P9 STRA6 MAGEH1 RALY OBSL1 ANXA2 ASIC5 PIR SGCZ PPIAL4D COL6A2 SOCS5 HMGB3P13 PHEX LIPI SIGLEC17P PAPSS2 KCND1
PCDHA8 JAKMIP3 TEF TFAP2C MAF NUTF2P2 SCN3A SNTB2 B2M KCNA10 MRC2 TACC1 TMEM100 VCAN CES1 NPTX1 UCHL1 CRYBG3 LOXL1 CCL7 MRPL35P2 ZSCAN5B SLFN5 DBIL5P OSMR
RIC8A CDH20 CENPB LAMA4 PRDX2P2 PRSS23 C7orf57 SLC12A8 MYPN ZNF575 RPS2P46 NDUFB10P2 CCDC188 TXLNB CTSB FOXF2 HDX SLC35A4 GREM2 IL6ST RFX8 HSPB1 GOLGA2P2Y COL6A3 H4C7
IER5L DIO2 CICP16 B4GALT5 CEBPB RIPOR1 MROH8 TNFRSF14 KDELR3 LRRC73 SPATS2L IL6 LILRB3 PDP1 LZTS1 BRSK2 KCNE2 DMRT1 FRY SOX11 TMEM256P2 SYNJ2 KCNS3 NPR2 NAV1
TLE1P1 CHST1 FHL1 HTRA1 IFI27L2 EVC SMAD3 TBX21 LGALS3 TRIM21 EIF5AL1 RAB27B UBE2L6 KRT87P PCDHGA4 NPTXR GPX8 EVC2 XKR5 LAYN NOG CCR3 KIF25 TAFA1 GIP
LGALS1 ADAMTS5 ENSAP1 TMEM121B BATF3 SORBS3 SH3GL1 HOXC10 NLGN2 TMEM109 RFLNB CROT HMGN1P33 FZD7 LYNX1 PDGFD ZP1 WDR45BP1 GPNMB RNF152P1 RPSAP70 ARMC9 ELK3 CCDC80 YBX1P5
ICOSLG SQOR ITM2C SPATA45 CRYBA2 CMTM1 EPHB3 PMS2P9 KITLG FCN3 PHLDA1 KCNK4 SRPX USP51 FRMD3 ZNF618 MUC12 RGS1 CST7 RPL7L1P1 IGKC NEURL1B EVA1A CDK5R2 IFI44L
TMX2-CTNND1 UBA7 STON1 SPANXB1 MORN5 PSMB10 CAPZB TBC1D20 SNPH IFI44 SLC5A3 PDGFRL SLC8A2 NDUFA3P4 IL1R1 TMED9 BPIFB4 PCBP3 SLC5A11 ARHGAP17 FKBP7 DRD2 C3AR1 COL7A1 B3GNT9
MGST1 MTMR9LP FLT3LG TGFB1I1 OR10Y1P CERCAM MMP28 MAP3K14 LHFPL6 CCL11 ATP6V1G1P7 ALDH3A2 BSNDP2 YWHAQ DISP3 VEGFD HMGB3P24 LASP1 TYRP1 CYB561 ANXA1 CHI3L1 GPX1P1 CIMAP1D IPO8P1
SPATA31A7 KRT18P34 RTL8B CTRB1 ADGRE5 PTPRQ CCDC3 SHCBP1 CD70 FADS2 MEX3D SMARCE1P6 SHBG TSPO ZNF878 WNT6 GNG2 RPL23AP1
